MP_ABNORMAL_DIAPHRAGM_DEVELOPMENT
Mus musculus, MSigDB 2026.2.Mm, Mammalian Phenotype Ontology

malformation or incomplete differentiation of the thin musculomembranous barrier separating the abdominal and thoracic cavities and functioning in respiration

Exact source: MP:0012251

Members (13):
Myh10 Pax3 Pls3 Pdgfra Fgfrl1 Gab1 Slit3 Kif7 Lox Wt1 Met Nmnat2 Frem1
